Organism: Rattus norvegicus
Source: DrugCentral

Targets (6):
- P2rx3 (purinergic receptor P2X 3): antagonist; pIC50 5.52; unclassified
- Entpd3 (ectonucleoside triphosphate diphosphohydrolase 3): pKi 4.9; enzyme
- P2rx1 (purinergic receptor P2X 1): antagonist; pIC50 6; unclassified
- P2rx5 (purinergic receptor P2X 5): antagonist; pIC50 5.4; unclassified
- Entpd2 (ectonucleoside triphosphate diphosphohydrolase 2): pKi 4.18; enzyme
- P2rx2 (purinergic receptor P2X 2): antagonist; pIC50 4.98; unclassified

Compound: suramin
